ZNF827 (zinc finger protein 827)
Homo sapiens, ChEA3 tissue library, retina

Content: genes co-expressed with the factor in samples of this tissue

Co-expressed genes (300):
NAA40, ANKRD50, AGPAT4, HIP1, WDR27, AGAP6, EP400, UBTD2, ODF2, SETD5, GPR161, SFPQ, TRIM45, CCNL2, NEK3, ZNF618, CELF1, USP24, HP1BP3, TMEM218, LDLRAD3, SMARCD1, E2F8, MAP4K4, AGAP9,
FNBP1L, WTAP, TRA2B, ATXN7L1, METAP1D, STRIP1, EXTL2, MAT2A, NASP, SP1, EZH2, MEX3A, ZBTB39, ADGRA3, AC240274.1, LMNB1, MARCHF6, MIR1915HG, TSSK4, RNF214, VASH2, TRA2A, ZNF697, TFDP2, DDX39B,
ATXN7L2, AGO1, MARCKS, SREK1, DMTF1, RCC2, PDE7A, CEP170, ERV3-1, FNBP4, KHNYN, WASF1, FIGN, SLC35E2B, PHTF1, UBXN2B, STAG3, TCERG1, SCN3A, STMN1, NUTM2D, KHDRBS1, FAM13B, MAML1, SCUBE3,
CPAP, NSD3, KIF15, MICAL1, NBPF12, SMARCC1, CAVIN4, TRIM71, FANCC, AGAP4, CASP2, NR2C2, UBR5, MASP2, GSK3B, MTA3, BICD1, ZNF740, POGZ, CTC-493P15.2, PRDM10, SPIN1, IL18BP, RNF175, PCGF3,
SUPT20H, CHD4, ADGRL2, EPHA5, HDAC2, APAF1, MYO1B, TTC14, STAG3L5P, SEMA6C, NKTR, PAX6, PBRM1, CCDC14, PLEKHG2, EXOG, TMEM169, ZNF117, ZFP69B, XPR1, ZNF84, INTS3, HNRNPH1, TMTC2, TRIM24,
ZNF202, HNRNPDL, CDC7, KLHL23, RBM5, AHSA2P, GTF3C4, ZC3H11A, AADAT, PURG, RGS17, TBC1D5, YTHDC2, KIAA0408, MTF2, ZFP69, TAS2R5, SRSF11, DNMT3B, CCDC34, FAM117B, WDR48, VHL, TUBB, MARCKSL1,
ACBD6, DYNC1I2, ZFC3H1, PANX1, GTF2IP1, FBXW2, SESTD1, TP53BP1, PCDHB15, ZFTA, MAP3K7, PGAP1, ZNF852, EXOSC10, RP11-551L14.8, STX16-NPEPL1, ZC2HC1A, WDR19, TIA1, UBXN7, PAK2, TSTD2, HECTD2, PTF1A, YEATS2,
HNRNPA3, CUX2, ZSCAN9, KDM2A, MYSM1, FOXN4, FUBP1, ZNF251, HNRNPA1, CPSF7, SRSF10, AP3M1, HNRNPR, THBS3, NSUN6, NUP160, RIMS3, HNRNPA1L2, PHF20L1, CDCA7, CAPRIN2, SMAD1, MED23, LUC7L2, HMGB1,
PABPN1, SRGAP2, MSANTD3-TMEFF1, NWD2, E2F5, PLXNC1, PHF14, SYNGAP1, ZNF300, UHRF2, AGER, SKIC3, GREB1, C8orf44, KLRA1P, GRIP1, CNOT10, SNRPFP2, FGFBP3, IPO9, CBL, LGR5, ACIN1, MSANTD2, DCLRE1B,
ITGB3BP, CICP14, NFYA, CNIH2, RNPC3, PGM2L1, SOX11, NSUN5P1, DCAF16, CNOT6, OSGEP, CRACD, RBBP4, BCL7A, MMP16, RP5-966M1.5, TARDBP, RP11-248C1.3, FAM111A, TRRAP, CNR1, DCTN4, MYB, TNKS, FBXO11,
TRIM33, PTPRO, NAA16, UPF3A, SH3GLB1, FAT4, CCNA1, TMEFF1, ANAPC4, CASP9, BRPF3, LL0XNC01-116E7.1, DTX4, MLLT10, CCAR1, GPR135, CAMK4, SMARCC2, CPSF6, ANKRD10, SMARCAD1, NUDT13, RAB2B, ARGLU1, BMS1P2,
OGT, PNISR, PBX2, PTMA, MSH5-SAPCD1, WDR82, EED, NFRKB, PTPRD, RP11-295P9.13, PCDHB14, KDM1A, RBFOX2, SIRT1, PRPF39, KANSL3, AC068134.10, MAPK8, CHD8, ARHGEF19, NAALAD2, RP3-403A15.5, CKAP5, PFKFB3, TMEM181
